# TG(20:0/20:4(8Z,11Z,14Z,17Z)/18:3(6Z,9Z,12Z))

Organism: Homo sapiens
Source: Harmonizome dataset HMDB Metabolites of Enzymes
Set type: metabolite
Association: protein-metabolite associations by manual literature curation
Measurement: association by literature curation

Genes (34):
- CPT1A (carnitine palmitoyltransferase 1A)
- SLC27A1 (solute carrier family 27 member 1)
- PNPLA3 (patatin like domain 3, 1-acylglycerol-3-phosphate O-acyltransferase)
- MTTP (microsomal triglyceride transfer protein)
- PLB1 (phospholipase B1)
- MOGAT3 (monoacylglycerol O-acyltransferase 3)
- APOC3 (apolipoprotein C3)
- DGAT1 (diacylglycerol O-acyltransferase 1)
- MGLL (monoglyceride lipase)
- CPT2 (carnitine palmitoyltransferase 2)
- APOE (apolipoprotein E)
- CPT1B (carnitine palmitoyltransferase 1B)
- P4HB (prolyl 4-hydroxylase subunit beta)
- LIPA (lipase A, lysosomal acid type)
- APOA5 (apolipoprotein A5)
- LIPC (lipase C, hepatic type)
- MOGAT1 (monoacylglycerol O-acyltransferase 1)
- LPL (lipoprotein lipase)
- LIPE (lipase E, hormone sensitive type)
- APOA1 (apolipoprotein A1)
- CETP (cholesteryl ester transfer protein)
- PNLIPRP1 (pancreatic lipase related protein 1)
- APOA4 (apolipoprotein A4)
- MOGAT2 (monoacylglycerol O-acyltransferase 2)
- PNLIPRP2 (pancreatic lipase related protein 2 (gene/pseudogene))
- PNLIP (pancreatic lipase)
- LIPG (lipase G, endothelial type)
- DGAT2 (diacylglycerol O-acyltransferase 2)
- CD36 (CD36 molecule (CD36 blood group))
- PNPLA4 (patatin like domain 4, phospholipase and triacylglycerol lipase)
- CES1 (carboxylesterase 1)
- LIPF (lipase F, gastric type)
- APOB (apolipoprotein B)
- CEL (carboxyl ester lipase)

Link: http://www.hmdb.ca/metabolites/HMDB46139
